Organism: Homo sapiens
Source: miEAA, MNDR precursor

microRNAs (533):
hsa-mir-22, hsa-mir-766, hsa-mir-124-3, hsa-mir-504, hsa-mir-370, hsa-mir-1302-5, hsa-mir-7-2, hsa-mir-516b-2, hsa-mir-34a, hsa-mir-519a-2, hsa-mir-608, hsa-mir-140, hsa-mir-611, hsa-mir-222, hsa-mir-3148, hsa-mir-486-1, hsa-mir-302f, hsa-mir-153-2, hsa-mir-518f, hsa-mir-106a, hsa-mir-512-2, hsa-mir-147a, hsa-mir-192, hsa-mir-513c, hsa-mir-624,
hsa-mir-371a, hsa-mir-615, hsa-mir-126, hsa-mir-24-1, hsa-mir-193a, hsa-mir-1323, hsa-mir-432, hsa-mir-361, hsa-mir-1227, hsa-mir-518a-2, hsa-mir-181b-2, hsa-mir-208b, hsa-mir-3179-1, hsa-mir-637, hsa-mir-135b, hsa-mir-520f, hsa-mir-518a-1, hsa-mir-338, hsa-mir-20b, hsa-mir-655, hsa-mir-941-1, hsa-mir-1293, hsa-mir-320d-2, hsa-mir-1287, hsa-mir-106b,
hsa-mir-660, hsa-mir-193b, hsa-mir-382, hsa-mir-550b-2, hsa-mir-32, hsa-mir-29b-1, hsa-mir-302a, hsa-mir-550b-1, hsa-mir-1302-4, hsa-mir-151a, hsa-mir-648, hsa-mir-561, hsa-mir-1302-8, hsa-mir-376a-2, hsa-mir-592, hsa-mir-621, hsa-mir-302b, hsa-mir-139, hsa-mir-214, hsa-mir-659, hsa-mir-99b, hsa-let-7b, hsa-mir-323a, hsa-mir-153-1, hsa-mir-1228,
hsa-mir-125a, hsa-mir-194-2, hsa-mir-512-1, hsa-mir-203a, hsa-mir-181d, hsa-mir-4306, hsa-mir-1302-3, hsa-mir-128-2, hsa-mir-320c-2, hsa-mir-302c, hsa-mir-509-1, hsa-mir-449b, hsa-mir-376a-1, hsa-mir-513b, hsa-mir-30c-1, hsa-mir-671, hsa-mir-217, hsa-mir-1233-2, hsa-mir-9-1, hsa-mir-181b-1, hsa-mir-18a, hsa-mir-571, hsa-mir-150, hsa-mir-1302-1, hsa-mir-30a,
hsa-mir-550a-3, hsa-mir-411, hsa-mir-378c, hsa-mir-19a, hsa-mir-96, hsa-mir-105-1, hsa-mir-129-1, hsa-mir-500b, hsa-mir-2355, hsa-mir-758, hsa-let-7e, hsa-mir-2861, hsa-mir-148b, hsa-mir-16-2, hsa-mir-519a-1, hsa-mir-569, hsa-mir-449a, hsa-mir-498, hsa-mir-34b, hsa-mir-1972-1, hsa-mir-935, hsa-mir-612, hsa-mir-188, hsa-mir-410, hsa-mir-190b,
hsa-mir-199a-1, hsa-mir-542, hsa-mir-1302-7, hsa-mir-1297, hsa-mir-519c, hsa-mir-146a, hsa-mir-1247, hsa-mir-658, hsa-mir-450a-2, hsa-mir-330, hsa-mir-524, hsa-mir-654, hsa-mir-3151, hsa-mir-500a, hsa-mir-515-2, hsa-mir-15b, hsa-mir-548a-1, hsa-mir-646, hsa-mir-206, hsa-mir-135a-2, hsa-mir-378d-2, hsa-mir-138-1, hsa-mir-103a-2, hsa-mir-1266, hsa-mir-514a-3,
hsa-mir-499a, hsa-let-7a-3, hsa-mir-526a-1, hsa-mir-1273c, hsa-mir-324, hsa-mir-1236, hsa-mir-28, hsa-mir-942, hsa-mir-363, hsa-mir-132, hsa-let-7f-2, hsa-mir-516a-2, hsa-mir-1471, hsa-mir-544a, hsa-mir-493, hsa-mir-596, hsa-mir-625, hsa-mir-3179-2, hsa-mir-125b-1, hsa-mir-1290, hsa-mir-640, hsa-mir-507, hsa-mir-9-2, hsa-mir-124-2, hsa-mir-424,
hsa-mir-339, hsa-mir-647, hsa-mir-638, hsa-mir-567, hsa-mir-518b, hsa-let-7g, hsa-mir-1469, hsa-mir-509-2, hsa-mir-487a, hsa-mir-421, hsa-mir-144, hsa-mir-300, hsa-mir-205, hsa-mir-520b, hsa-mir-557, hsa-mir-718, hsa-mir-941-4, hsa-mir-675, hsa-mir-1224, hsa-mir-564, hsa-mir-505, hsa-mir-449c, hsa-mir-92a-2, hsa-mir-1827, hsa-mir-196a-1,
hsa-mir-101-2, hsa-mir-548d-1, hsa-mir-1245b, hsa-mir-378d-1, hsa-mir-216a, hsa-mir-182, hsa-mir-92b, hsa-mir-194-1, hsa-mir-657, hsa-mir-329-1, hsa-mir-527, hsa-mir-873, hsa-mir-1915, hsa-mir-133a-2, hsa-mir-1322, hsa-mir-518e, hsa-mir-130b, hsa-mir-374a, hsa-mir-212, hsa-mir-490, hsa-mir-3186, hsa-mir-501, hsa-mir-744, hsa-mir-297, hsa-mir-190a,
hsa-mir-31, hsa-mir-1184-1, hsa-mir-582, hsa-mir-199b, hsa-mir-574, hsa-mir-19b-1, hsa-mir-517c, hsa-mir-335, hsa-mir-423, hsa-mir-218-1, hsa-mir-7-1, hsa-mir-598, hsa-mir-663a, hsa-mir-127, hsa-mir-519e, hsa-mir-550a-1, hsa-mir-1179, hsa-mir-95, hsa-mir-497, hsa-mir-18b, hsa-mir-378b, hsa-mir-211, hsa-mir-142, hsa-mir-544b, hsa-mir-489,
hsa-mir-1249, hsa-mir-320d-1, hsa-mir-548b, hsa-mir-10a, hsa-mir-514a-1, hsa-mir-325, hsa-mir-9-3, hsa-mir-484, hsa-mir-187, hsa-mir-27a, hsa-mir-494, hsa-mir-379, hsa-mir-769, hsa-mir-374b, hsa-mir-1229, hsa-mir-378e, hsa-mir-1233-1, hsa-mir-1180, hsa-mir-130a, hsa-mir-1275, hsa-mir-302e, hsa-mir-346, hsa-mir-614, hsa-mir-1296, hsa-mir-874,
hsa-mir-337, hsa-mir-16-1, hsa-mir-149, hsa-mir-711, hsa-mir-34c, hsa-mir-195, hsa-mir-215, hsa-mir-491, hsa-mir-25, hsa-mir-372, hsa-mir-30b, hsa-mir-523, hsa-mir-204, hsa-mir-1285-2, hsa-mir-27b, hsa-mir-548a-2, hsa-let-7a-2, hsa-mir-320c-1, hsa-mir-145, hsa-mir-3130-1, hsa-mir-483, hsa-mir-1-2, hsa-let-7i, hsa-mir-383, hsa-mir-20a,
hsa-mir-326, hsa-mir-520c, hsa-mir-320e, hsa-mir-520a, hsa-mir-378h, hsa-mir-1245a, hsa-let-7a-1, hsa-mir-619, hsa-mir-373, hsa-mir-455, hsa-mir-135a-1, hsa-mir-298, hsa-mir-143, hsa-mir-1285-1, hsa-mir-552, hsa-mir-605, hsa-mir-33a, hsa-mir-1258, hsa-mir-19b-2, hsa-mir-181a-2, hsa-mir-603, hsa-mir-548c, hsa-mir-600, hsa-mir-124-1, hsa-let-7c,
hsa-mir-422a, hsa-mir-185, hsa-mir-1909, hsa-mir-7-3, hsa-mir-210, hsa-mir-1207, hsa-mir-572, hsa-mir-508, hsa-mir-642b, hsa-mir-223, hsa-mir-425, hsa-mir-26a-2, hsa-mir-26b, hsa-mir-155, hsa-mir-331, hsa-mir-591, hsa-mir-329-2, hsa-mir-409, hsa-mir-208a, hsa-mir-296, hsa-mir-1302-6, hsa-mir-548a-3, hsa-mir-520e, hsa-mir-628, hsa-mir-448,
hsa-let-7d, hsa-mir-23b, hsa-mir-136, hsa-mir-570, hsa-mir-885, hsa-mir-376b, hsa-mir-516a-1, hsa-mir-492, hsa-mir-575, hsa-mir-367, hsa-mir-601, hsa-mir-499b, hsa-mir-376c, hsa-mir-1256, hsa-mir-584, hsa-mir-4257, hsa-mir-33b, hsa-mir-21, hsa-mir-129-2, hsa-mir-378g, hsa-mir-26a-1, hsa-mir-922, hsa-mir-299, hsa-mir-224, hsa-mir-17,
hsa-mir-548d-2, hsa-mir-98, hsa-mir-128-1, hsa-mir-148a, hsa-mir-93, hsa-mir-103a-1, hsa-mir-186, hsa-mir-938, hsa-mir-181a-1, hsa-mir-183, hsa-mir-24-2, hsa-mir-196b, hsa-mir-650, hsa-mir-30e, hsa-mir-545, hsa-mir-30d, hsa-mir-10b, hsa-mir-2110, hsa-mir-433, hsa-mir-518c, hsa-mir-431, hsa-mir-450b, hsa-mir-301a, hsa-mir-147b, hsa-mir-590,
hsa-mir-583, hsa-mir-152, hsa-mir-191, hsa-mir-642a, hsa-mir-320a, hsa-mir-202, hsa-mir-517a, hsa-mir-101-1, hsa-mir-513a-1, hsa-mir-510, hsa-mir-593, hsa-mir-320b-1, hsa-mir-526a-2, hsa-mir-146b, hsa-mir-384, hsa-mir-3130-2, hsa-mir-125b-2, hsa-mir-511, hsa-mir-199a-2, hsa-mir-767, hsa-mir-197, hsa-mir-520h, hsa-mir-3940, hsa-mir-1-1, hsa-mir-509-3,
hsa-mir-503, hsa-mir-941-3, hsa-mir-708, hsa-mir-342, hsa-mir-3196, hsa-mir-515-1, hsa-mir-526b, hsa-mir-539, hsa-mir-450a-1, hsa-mir-181c, hsa-mir-122, hsa-mir-454, hsa-mir-485, hsa-mir-23a, hsa-mir-1271, hsa-mir-105-2, hsa-mir-323b, hsa-mir-944, hsa-mir-340, hsa-mir-633, hsa-mir-328, hsa-let-7f-1, hsa-mir-595, hsa-mir-632, hsa-mir-365b,
hsa-mir-381, hsa-mir-377, hsa-mir-550a-2, hsa-mir-519b, hsa-mir-577, hsa-mir-138-2, hsa-mir-301b, hsa-mir-29a, hsa-mir-378a, hsa-mir-218-2, hsa-mir-29c, hsa-mir-369, hsa-mir-320b-2, hsa-mir-613, hsa-mir-221, hsa-mir-668, hsa-mir-100, hsa-mir-602, hsa-mir-532, hsa-mir-519d, hsa-mir-514a-2, hsa-mir-636, hsa-mir-362, hsa-mir-652, hsa-mir-1234,
hsa-mir-1286, hsa-mir-30c-2, hsa-mir-629, hsa-mir-495, hsa-mir-3163, hsa-mir-141, hsa-mir-520d, hsa-mir-635, hsa-mir-200b, hsa-mir-92a-1, hsa-mir-520g, hsa-mir-103b-1, hsa-mir-99a, hsa-mir-365a, hsa-mir-216b, hsa-mir-196a-2, hsa-mir-522, hsa-mir-506, hsa-mir-488, hsa-mir-133a-1, hsa-mir-589, hsa-mir-154, hsa-mir-487b, hsa-mir-933, hsa-mir-616,
hsa-mir-610, hsa-mir-451b, hsa-mir-662, hsa-mir-3179-3, hsa-mir-200c, hsa-mir-137, hsa-mir-641, hsa-mir-525, hsa-mir-516b-1, hsa-mir-378f, hsa-mir-521-1, hsa-mir-452, hsa-mir-302d, hsa-mir-513a-2, hsa-mir-15a, hsa-mir-599, hsa-mir-103b-2, hsa-mir-151b, hsa-mir-451a, hsa-mir-521-2, hsa-mir-1231, hsa-mir-29b-2, hsa-mir-378i, hsa-mir-200a, hsa-mir-627,
hsa-mir-1301, hsa-mir-502, hsa-mir-1302-2, hsa-mir-345, hsa-mir-134, hsa-mir-664a, hsa-mir-1303, hsa-mir-765

microRNA set: Retinoblastoma
